Set: PHF19
Species: Homo sapiens
Database: Enrichr library BioPlex 2017
Set type: proteins that physically interact with the named protein or belong to its complex
Resource: http://bioplex.hms.harvard.edu/

Genes (17):
UTRN, GTF2F1, NRBP2, CAMK1, EZH2, CHAMP1, TEX10, ACTBL2, PDLIM5, SENP3, SUZ12, PELP1, EED, MALSU1, GSTCD, PSMC3, EZH1
